Organism: Escherichia coli K-12
Source: Gene Ontology annotations
Aspect: molecular function
Evidence codes: IBA biological aspect of ancestor; IDA direct assay; IMP mutant phenotype

Genes annotated directly (14):
- era: enables, IDA PMID:10527840; IBA
- hpf (ribosome hibernation-promoting factor): enables, IDA PMID:30177741
- IF-2: enables, IDA PMID:16935296
- lepA: enables, IDA PMID:25104389
- raiA (ribosome-associated inhibitor A): enables, IDA PMID:10535924
- rbbA (ribosome-associated ATPase): enables, IDA PMID:11168361
- rbfA (30S ribosome binding factor): enables, IDA PMID:7535280; IBA
- rluD (23S rRNA pseudouridine(1911/1915/1917) synthase): contributes to, IMP PMID:35439479
- rmf (ribosome modulation factor): enables, IDA PMID:22605777; IDA PMID:30177741
- rsmA (16S rRNA (A(1518)/A(1519))-N(6)-dimethyltransferase): enables, IDA PMID:383712
- sra (ribosome-associated protein Sra): enables, IDA PMID:11292794; IDA PMID:28114288
- yciH (putative translation factor): enables, IDA PMID:16362046; IBA
- yoeB (ribosome-dependent mRNA interferase toxin YoeB): enables, IDA PMID:19124462
- yqjD (ribosome- and membrane-associated DUF883 domain-containing protein YqjD): enables, IDA PMID:22661687; IBA

GO term: ribosomal small subunit binding
Binding to a small ribosomal subunit.
Identifier: GO:0043024
Parent terms: is a ribosome binding
